# glucosamine-6-phosphate deaminase activity

Organism: Candidozyma auris
Source: Gene Ontology annotations
Aspect: molecular function
Evidence codes: IEA electronic annotation

Catalysis of the reaction: D-glucosamine 6-phosphate + H2O = beta-D-fructose 6-phosphate + NH4.

Genes annotated directly (2):
- B9J08_003837: enables, IEA
- CJI97_003910: enables, IEA

Identifier: GO:0004342
Parent terms: is a deaminase activity
